uroporphyrinogen decarboxylase activity
Aspergillus nidulans FGSC A4, Gene Ontology annotations

Catalysis of the reaction: uroporphyrinogen-III = coproporphyrinogen + 4 CO2.

Identifier: GO:0004853
Parent terms: is a carboxy-lyase activity
Aspect: molecular function
Evidence codes: IBA biological aspect of ancestor; IEA electronic annotation

Genes annotated directly (1):
- ANIA_02733 (uroporphyrinogen decarboxylase HEM12): enables, IBA; IEA
